Organism: Rattus norvegicus
Source: Gene Ontology annotations
Aspect: biological process
Evidence codes: IDA direct assay; ISO sequence orthology

Genes annotated directly (2):
- Calca (calcitonin-related polypeptide alpha): acts upstream of or within, ISO
- Npy2r (neuropeptide Y receptor Y2): involved in, IDA PMID:16190896

Further genes annotated to more specific terms (25):
- Avp (arginine vasopressin)
- Tmem98 (transmembrane protein 98)
- Ccn3 (cellular communication network factor 3)
- Cntnap2 (contactin associated protein 2)
- Ctsc (cathepsin C)
- Tnfrsf21 (TNF receptor superfamily member 21)
- Mrgprx1 (MAS related GPR family member X1)
- Mtmr2 (myotubularin related protein 2)
- Mtnr1b (melatonin receptor 1B)
- Kcnc4 (potassium voltage-gated channel subfamily C member 4)
- Pten (phosphatase and tensin homolog)
- Ifng (interferon gamma)
- Hcrt (hypocretin neuropeptide precursor)
- Lpin1 (lipin 1)
- Tac4 (tachykinin precursor 4)
- Jam2 (junctional adhesion molecule 2)
- Tnf (tumor necrosis factor)
- Avpr1a (arginine vasopressin receptor 1A)
- Abcb1a (ATP binding cassette subfamily B member 1A)
- Eif2ak3 (eukaryotic translation initiation factor 2 alpha kinase 3)
- Pyy (peptide YY)
- Cacnb3 (calcium voltage-gated channel auxiliary subunit beta 3)
- Fig4 (FIG4 phosphoinositide 5-phosphatase)
- Glra1 (glycine receptor, alpha 1)
- Grp (gastrin releasing peptide)

GO term: negative regulation of nervous system process
Any process that stops, prevents, or reduces the frequency, rate or extent of a neurophysiological process.
Identifier: GO:0031645
Synonyms: down regulation of neurological process; down-regulation of neurological process; downregulation of neurological process; negative regulation of neurological process; negative regulation of neurological system process; negative regulation of neurophysiological process
Parent terms: is a regulation of nervous system process; is a negative regulation of multicellular organismal process
Regulates: negatively regulates nervous system process
Child terms with annotated genes: negative regulation of myelination (11); negative regulation of transmission of nerve impulse (10); negative regulation of sensory perception of pain (4); negative regulation of detection of mechanical stimulus involved in sensory perception of touch (1)
